respiratory chain complex IV
Saccharomyces cerevisiae S288C, Gene Ontology annotations

A part of the respiratory chain, containing the 13 polypeptide subunits of cytochrome c oxidase, including cytochrome a and cytochrome a3. Catalyzes the oxidation of reduced cytochrome c by dioxygen (O2).

Identifier: GO:0045277
Synonyms: cytochrome c oxidase complex
Parent terms: is a cytochrome complex; is a respiratory chain complex; is a transmembrane transporter complex; is a oxidoreductase complex
Aspect: cellular component
Evidence codes: IBA biological aspect of ancestor; IDA direct assay; IEA electronic annotation; IMP mutant phenotype; IPI physical interaction

Genes annotated directly (17):
- AI3 (intron-encoded DNA endonuclease aI3): part of, IBA
- AI4 (intron-encoded DNA endonuclease aI4): part of, IBA
- AI5_ALPHA (intron-encoded DNA endonuclease aI5 alpha): part of, IBA
- COX1 (cytochrome c oxidase subunit 1): part of, IDA PMID:1331058; IPI PMID:7851399; IEA; IBA
- COX12 (cytochrome c oxidase subunit VIb): part of, IDA PMID:1331058; IPI PMID:7851399; IEA
- COX13 (cytochrome c oxidase subunit VIa): part of, IDA PMID:1331058; IBA
- COX2 (cytochrome c oxidase subunit 2): part of, IDA PMID:1331058; IBA
- COX26 (Cox26p): part of, IMP PMID:27091403
- COX3 (cytochrome c oxidase subunit 3): part of, IDA PMID:1331058; IPI PMID:7851399
- COX4 (cytochrome c oxidase subunit IV): part of, IDA PMID:1331058; IEA; IBA
- COX5A (cytochrome c oxidase subunit Va): part of, IDA PMID:1331058; IEA; IBA
- COX5B (cytochrome c oxidase subunit Vb): part of, IDA PMID:2986105; IEA; IBA
- COX6 (cytochrome c oxidase subunit VI): part of, IDA PMID:1331058; IEA; IBA
- COX7 (cytochrome c oxidase subunit VII): part of, IDA PMID:1331058; IPI PMID:7851399
- COX8 (cytochrome c oxidase subunit VIII): part of, IDA PMID:1331058; IEA; IBA
- COX9 (cytochrome c oxidase subunit VIIa): part of, IDA PMID:1331058
- MTC3 (Mtc3p): part of, IEA; IBA
